Organism: Homo sapiens
Source: DisGeNET, all sources
Class: Disease or Syndrome

Score 0.1 to 0.3 (1):
- DOCK8 (dedicator of cytokinesis 8)

Score below 0.1, mostly text-mined (17):
STAT3, CDC42, SLC26A3, EGF, EPAS1, GGT1, IFNA1, IFNA2, IFNA13, STK4, EDIL3, FOXP3, IL31, GGTLC5P, GGTLC3, GGT2P, GGTLC4P

Disease: DOCK8 Deficiency
UMLS: C4289709
